# WP560 TGF beta Signaling Pathway2

Organism: Homo sapiens
Source: miEAA, miRWalk Pathways mature

microRNAs (145):
hsa-let-7a-5p, hsa-let-7b-5p, hsa-let-7c, hsa-let-7c-5p, hsa-let-7d-5p, hsa-let-7e, hsa-let-7e-5p, hsa-miR-1-3p, hsa-miR-100-5p, hsa-miR-101-3p, hsa-miR-103a-3p, hsa-miR-106b-5p, hsa-miR-10a-5p, hsa-miR-10b-5p, hsa-miR-1180-3p, hsa-miR-122-5p, hsa-miR-1226-3p, hsa-miR-124-3p, hsa-miR-125a-5p, hsa-miR-125b-5p, hsa-miR-128-3p, hsa-miR-1301-3p, hsa-miR-130a-3p, hsa-miR-130b-3p, hsa-miR-130b-5p,
hsa-miR-132-3p, hsa-miR-135b-5p, hsa-miR-138-5p, hsa-miR-139-5p, hsa-miR-140-5p, hsa-miR-141-3p, hsa-miR-142-3p, hsa-miR-143-3p, hsa-miR-145-5p, hsa-miR-146a-5p, hsa-miR-146b-5p, hsa-miR-148b-3p, hsa-miR-149-5p, hsa-miR-150-5p, hsa-miR-153-3p, hsa-miR-155-5p, hsa-miR-15a-5p, hsa-miR-15b-5p, hsa-miR-16-5p, hsa-miR-17-3p, hsa-miR-17-5p, hsa-miR-181a-5p, hsa-miR-181b-5p, hsa-miR-181d-5p, hsa-miR-182-5p,
hsa-miR-186-5p, hsa-miR-18a-5p, hsa-miR-192-5p, hsa-miR-193b-3p, hsa-miR-194-5p, hsa-miR-195-5p, hsa-miR-196a-5p, hsa-miR-199a-3p, hsa-miR-199a-5p, hsa-miR-19a-3p, hsa-miR-19b-3p, hsa-miR-200a-3p, hsa-miR-200b-3p, hsa-miR-200c-3p, hsa-miR-203a-3p, hsa-miR-204-5p, hsa-miR-205-5p, hsa-miR-20a-5p, hsa-miR-20b-5p, hsa-miR-21-5p, hsa-miR-210-3p, hsa-miR-214-3p, hsa-miR-215-5p, hsa-miR-216a-5p, hsa-miR-217-5p,
hsa-miR-218-5p, hsa-miR-221-3p, hsa-miR-222-3p, hsa-miR-223-3p, hsa-miR-224-5p, hsa-miR-23b-3p, hsa-miR-24-3p, hsa-miR-25-3p, hsa-miR-26a-5p, hsa-miR-26b-5p, hsa-miR-27b-3p, hsa-miR-299-5p, hsa-miR-29b-3p, hsa-miR-29c-3p, hsa-miR-301a-3p, hsa-miR-302a-3p, hsa-miR-302b-3p, hsa-miR-302d-3p, hsa-miR-30a-3p, hsa-miR-30a-5p, hsa-miR-30b-5p, hsa-miR-30c-5p, hsa-miR-30d-5p, hsa-miR-31-3p, hsa-miR-320a-3p,
hsa-miR-320b, hsa-miR-324-3p, hsa-miR-324-5p, hsa-miR-330-5p, hsa-miR-331-3p, hsa-miR-335-5p, hsa-miR-337-3p, hsa-miR-338-3p, hsa-miR-340-5p, hsa-miR-342-3p, hsa-miR-346, hsa-miR-34a-5p, hsa-miR-372-3p, hsa-miR-374a-5p, hsa-miR-374b-5p, hsa-miR-375-3p, hsa-miR-409-3p, hsa-miR-423-3p, hsa-miR-429, hsa-miR-433-3p, hsa-miR-454-3p, hsa-miR-455-3p, hsa-miR-483-3p, hsa-miR-483-5p, hsa-miR-484,
hsa-miR-505-5p, hsa-miR-520h, hsa-miR-532-3p, hsa-miR-532-5p, hsa-miR-590-3p, hsa-miR-590-5p, hsa-miR-615-3p, hsa-miR-633, hsa-miR-652-3p, hsa-miR-7-5p, hsa-miR-744-5p, hsa-miR-760, hsa-miR-769-5p, hsa-miR-9-5p, hsa-miR-92a-3p, hsa-miR-92b-3p, hsa-miR-93-5p, hsa-miR-935, hsa-miR-98-5p, hsa-miR-99a-5p
